agonist-induced
Homo sapiens, Harmonizome dataset Phosphosite Textmining Biological Term Annotations

Set type: biological term
Association: protein-biological term associations by occurrence of biological term in abstracts of publications describing phosphosite on protein
Measurement: association by text-mining

Genes (99):
- ABL1 (ABL proto-oncogene 1, non-receptor tyrosine kinase)
- ACACA (acetyl-CoA carboxylase alpha)
- ADD1 (adducin 1)
- ADORA2A (adenosine A2a receptor)
- ADRA1B (adrenoceptor alpha 1B)
- ADRB2 (adrenoceptor beta 2)
- AGTR1 (angiotensin II receptor type 1)
- AGTR2 (angiotensin II receptor type 2)
- AKT1 (AKT serine/threonine kinase 1)
- ARRB1 (arrestin beta 1)
- ATF1 (activating transcription factor 1)
- BCAR1 (BCAR1 scaffold protein, Cas family member)
- C3AR1 (complement C3a receptor 1)
- CALD1 (caldesmon 1)
- CAMK2A (calcium/calmodulin dependent protein kinase II alpha)
- CCKBR (cholecystokinin B receptor)
- CCR5 (C-C motif chemokine receptor 5)
- CNR1 (cannabinoid receptor 1)
- CREB1 (cAMP responsive element binding protein 1)
- DAPP1 (dual adaptor of phosphotyrosine and 3-phosphoinositides 1)
- DNM1 (dynamin 1)
- DRD1 (dopamine receptor D1)
- DRD2 (dopamine receptor D2)
- EGFR (epidermal growth factor receptor)
- EZR (ezrin)
- FPR2 (formyl peptide receptor 2)
- FSHR (follicle stimulating hormone receptor)
- GABBR2 (gamma-aminobutyric acid type B receptor subunit 2)
- GATA4 (GATA binding protein 4)
- GNA11 (G protein subunit alpha 11)
- GNAQ (G protein subunit alpha q)
- GRK2 (G protein-coupled receptor kinase 2)
- GRM1 (glutamate metabotropic receptor 1)
- GRM7 (glutamate metabotropic receptor 7)
- GSK3B (glycogen synthase kinase 3 beta)
- HRH1 (histamine receptor H1)
- HSPB6 (heat shock protein family B (small) member 6)
- HTR1A (5-hydroxytryptamine receptor 1A)
- HTR1B (5-hydroxytryptamine receptor 1B)
- HTR2C (5-hydroxytryptamine receptor 2C)
- JUN (Jun proto-oncogene, AP-1 transcription factor subunit)
- KCNK10 (potassium two pore domain channel subfamily K member 10)
- KCNK18 (potassium two pore domain channel subfamily K member 18)
- KCNQ2 (potassium voltage-gated channel subfamily Q member 2)
- LASP1 (LIM and SH3 protein 1)
- LHCGR (luteinizing hormone/choriogonadotropin receptor)
- MAPK1 (mitogen-activated protein kinase 1)
- MAPK14 (mitogen-activated protein kinase 14)
- MAPK3 (mitogen-activated protein kinase 3)
- MAPK8 (mitogen-activated protein kinase 8)
- MC1R (melanocortin 1 receptor)
- MYL12B (myosin light chain 12B)
- MYL9 (myosin light chain 9)
- NOS3 (nitric oxide synthase 3)
- NR3C1 (nuclear receptor subfamily 3 group C member 1)
- OPRD1 (opioid receptor delta 1)
- OPRK1 (opioid receptor kappa 1)
- OPRL1 (opioid related nociceptin receptor 1)
- OPRM1 (opioid receptor mu 1)
- P2RY1 (purinergic receptor P2Y1)
- P2RY2 (purinergic receptor P2Y2)
- PLA2G4A (phospholipase A2 group IVA)
- PLCB3 (phospholipase C beta 3)
- PLD2 (phospholipase D2)
- PLEK (pleckstrin)
- PPP1R12A (protein phosphatase 1 regulatory subunit 12A)
- PPP1R14A (protein phosphatase 1 regulatory inhibitor subunit 14A)
- PPP1R9B (protein phosphatase 1 regulatory subunit 9B)
- PRDX6 (peroxiredoxin 6)
- PRKAA1 (protein kinase AMP-activated catalytic subunit alpha 1)
- PRKCA (protein kinase C alpha)
- PRKCH (protein kinase C eta)
- PRKCQ (protein kinase C theta)
- PRKD2 (protein kinase D2)
- PTGER4 (prostaglandin E receptor 4)
- PTGIR (prostaglandin I2 receptor)
- PTK2 (protein tyrosine kinase 2)
- PTK2B (protein tyrosine kinase 2 beta)
- PTPN6 (protein tyrosine phosphatase non-receptor type 6)
- PXN (paxillin)
- RPS6KA1 (ribosomal protein S6 kinase A1)
- RPS6KB1 (ribosomal protein S6 kinase B1)
- SMAD1 (SMAD family member 1)
- SMAD2 (SMAD family member 2)
- SMAD3 (SMAD family member 3)
- SPHK1 (sphingosine kinase 1)
- SPHK2 (sphingosine kinase 2)
- SRC (SRC proto-oncogene, non-receptor tyrosine kinase)
- SSTR2 (somatostatin receptor 2)
- SSTR5 (somatostatin receptor 5)
- ST13 (ST13 Hsp70 interacting protein)
- TBXA2R (thromboxane A2 receptor)
- TRPC3 (transient receptor potential cation channel subfamily C member 3)
- TRPC6 (transient receptor potential cation channel subfamily C member 6)
- TRPV1 (transient receptor potential cation channel subfamily V member 1)
- VASP (vasodilator stimulated phosphoprotein)
- VAV1 (vav guanine nucleotide exchange factor 1)
- VIM (vimentin)
- WIPF1 (WAS/WASL interacting protein family member 1)
